Organism: Caenorhabditis elegans
Source: Gene Ontology annotations
Aspect: biological process
Evidence codes: IGI genetic interaction; IMP mutant phenotype

Genes annotated directly (4):
- egrh-1 (Early growth response factor homolog 1): involved in, IMP PMID:20736289
- oma-2 (CCCH-type zinc finger protein oma-2): involved in, IGI with oma-1, wee-1.3 PMID:11702779
- wee-1.3 (Membrane-associated tyrosine- and threonine-specific cdc2-inhibitory kinase wee-1.3): involved in, IGI with oma-1, oma-2 PMID:11702779; IMP PMID:11702779
- oma-1 (CCCH-type zinc finger protein oma-1): involved in, IGI with wee-1.3, oma-2 PMID:11702779

GO term: negative regulation of ovulation
Any process that stops, prevents, or reduces the frequency, rate or extent of ovulation, the release of a mature ovum/oocyte from an ovary.
Identifier: GO:0060280
Parent terms: is a negative regulation of multicellular organismal process; is a regulation of ovulation; is a negative regulation of reproductive process
Regulates: negatively regulates ovulation
